Organism: Homo sapiens
Source: Gene Ontology annotations
Aspect: molecular function
Evidence codes: TAS traceable author statement

Genes annotated directly (1):
- ATP13A1 (ATPase 13A1): enables, TAS

GO term: ABC-type manganese transporter activity
Enables the transfer of a solute or solutes from one side of a membrane to the other according to the reaction: ATP + H2O + Mn2+(out) = ADP + phosphate + Mn2+(in).
Identifier: GO:0015410
Synonyms: ATP-dependent manganese transmembrane transporter activity
Parent terms: is a manganese ion transmembrane transporter activity; is a ATPase-coupled monoatomic cation transmembrane transporter activity; is a ABC-type transporter activity
